Transcription factor: ZBED6 (zinc finger BED-type containing 6)
Species: Homo sapiens
Database: ChEA3 tissue library, liver
Content: genes co-expressed with the factor in samples of this tissue

Co-expressed genes (300):
BIRC6, PHIP, NBEAL1, AC092881.1, ASH1L, ANKRD36C, FER, BDP1, ATF7IP, DOCK7, AQR, ATRX, VPS13B, REST, USP34, ZNF292, ZNF106, CDC73, ZNF81, VPS13C, ZNF407, BLTP1, ZNF460, PCDHGA8, TNRC6B,
CHD9, TET2, ANKRD36, KDM5A, RAPGEF6, SMAD2, PHC3, PEAK1, LRRTM2, ATAD2B, NF1, EFCAB6, ALMS1, TBCK, SETX, MTRNR2L12, MYCBP2, MBD5, USP37, ZZZ3, GIGYF2, MTRNR2L1, REV3L, CEP350, KMT2C,
RBM12, DNAH14, MTR, PUS7L, SHPRH, ANKRD36B, SLC2A3P1, ARID2, ZNF264, ARFGEF1, AGO3, CLASP2, NIPBL, RC3H1, UTP20, RAB3GAP2, LCOR, RICTOR, HEATR5B, FAM120B, PCM1, SPINK9, ERCC6L2, KMT2A, KIAA0825,
RLIM, PLEKHA3, RP11-449H3.3, RPS6KA5, NOTCH2NLA, ZFC3H1, SLC60A2, MDM4, FRYL, TBC1D32, RP11-1070B7.3, GPATCH2L, SLF2, MGA, RFX7, DNMT3A, MTND1P32, DDHD1, LATS1, CCDC171, CSPG4P12, APC, CDC42BPA, PGM5P2, RP11-176H8.1,
PHACTR2, LPP, UBXN7, ICE2, CCDC144BP, AAK1, PACRGL, NOS1, MED13, RP11-216N14.7, SFT2D2, PBRM1, SCAF11, SYNE1, DMXL1, POMK, CPSF2, RP11-169L17.3, NUTM2B, TYRO3P, BNIP3P37, UVRAG, ZNF570, CEP97, RP11-34E5.4,
SETD2, ZNF148, PDS5B, RANBP2, MTRNR2L10, PRR14L, PIK3CA, BRWD1, RP11-9J18.1, RBM12B, POU2F1, ATM, TMTC3, VPS13D, UBR5, ADAM3A, SBNO1, ADAMTSL3, LCLAT1, TRIM13, ASXL2, RP11-44D5.1, TRIP12, TIGD1, PDS5A,
SNX29, CLOCK, KBTBD2, BPTF, RP11-646I6.3, RGPD5, LNPEP, CBX5, FNIP1, ARID1B, NSD1, MED13L, MATR3, LRBA, TBL1XR1, AFG2A, ZNF43, ZNF480, ZNF236, ZNF678, INTU, RP11-619A10.1, AL023806.1, NHLRC2, GCC2,
MKLN1, PHF3, CCL22, ASCC3, ZNF8, SPICE1, ESCO1, USP9X, AGO2, MTRNR2L6, CYP27C1, PIAS2, AHCTF1, PCNX1, HMBOX1, ZNF484, DICER1, RP1-76C18.1, NEK5, RO60, TAS2R30, ZBTB37, CEP85L, RIF1, NOPCHAP1,
ZNF519, ZNF708, POU5F2, LDHAL6CP, SENP5, CCDC30, SCYL3, RALGAPA1, MEGF11, NCOA3, NAA25, BOD1L1, BTBD7, CEP68, KMT2E, SMG1P5, LCORL, RUFY2, TMEM182, MMS22L, TAS2R50, CDK6, DST, ERC1, SMG1P4,
MTRNR2L8, RSF1, RFX3, LCMT2, FAM227A, C2orf81, HSPD1P11, DIAPH2, CCDC122, ZNF426, FAM228B, RNF169, PPP1R12A, XRN1, RP11-15G8.1, UNC80, NIN, UBR1, VTI1A, STK3, RP11-631M6.3, ZNF471, RP11-382A20.3, PSMD10P1, MRTFB,
ZSCAN30, EXOC8, INTS6, EIF3EP2, PIKFYVE, RASAL2, WDR17, WDFY3, ZNF891, CCDC88A, COG5, CCDC144A, HDAC4, KPNA5, SRFBP1, CEP112, BMPR2, PRDM5, KCNA7, IFT81, EPC2, CEP290, RP11-390P2.2, CENPC, KANSL1,
DOP1A, BMP2KL, PIK3C3, MINDY4, PIBF1, HTN1, SPG11, DYNC2H1, KAT6A, SHOC1, WDR7, SMG1P3, FRK, ZNF782, RPAP2, GOLGB1, BRD10, AC063976.7, SMCHD1, TASOR, RP11-484L7.1, BCAS4, CAMK4, SPATA31G1, RPGRIP1L
